Myod1 (myogenic differentiation 1) (part 1 of 4)
Mus musculus, TFLink, small- and large-scale evidence

Targets (13504):
Rwdd4a, Ccdc82, Pdss2, Caml, Rpl7l1, Arl6ip6, Brwd3, Rwdd2a, Ell3, Trit1, Nop10, Cln6, Vegfd, Zfp652, Coa3, Chaf1a, Ankef1, Taf4b, Ano9, Figla, Ndst3, Farp2, Alkbh4, Rsl1, Ankrd10,
Accs, Gk5, S100a11, Lat2, Zfp286, Katna1, Septin2, Ppp3cc, Sqle, Mef2d, Zfp697, Syt3, Myadml2, Scarb2, Cep89, Stx17, H2ac13, Cstf1, Plxna1, Phldb1, Arhgap31, Rem2, Rarb, Slc48a1, Epas1,
Eda2r, Alkbh2, Lrrc14b, Zfp536, Adamts6, Tcf15, Vrk2, Mis18bp1, Syde2, Rbl2, Glt8d2, Asb4, Cdpf1, Csrp2, Pmvk, Plxnb1, Thoc3, Dipk2a, Mt-Cyb, Trmt1l, Nomo1, Ube4a, Dock5, Phb2, Slf2,
Fam89a, Ggt7, Kcnn2, Znhit2, Midn, Hoxa4, Prr5l, Megf11, Ppil1, Huwe1, Smbd1, Jam3, Rasd2, Cask, Mafg, Ppp1r21, Rnf217, Ssbp4, Ezh1, Grb2, Ddx42, Cib2, 4933406P04Rik, Adat3, Nmi,
Alms1, Lhfpl7, Kars1, Col3a1, Gm9903, Optn, Mkln1, Hes5, E130116L18Rik, Adhfe1, Atp6v1c1, Zc3h7a, Rasd1, Vim, Stk16, Ston2, Ola1, Epha4, Arf3, Tmem170, Pgm3, Rab23, Cenpa, Adamts10, Cep104,
Poglut1, Timp3, Orc6, Pwwp3a, Tmem164, Agbl3, Syndig1l, Stil, Ypel5, Aldh1a1, Evc2, Cdc42bpb, Apc, Adamtsl2, Apobr, Nthl1, Pin1, Myl9, Gngt2, Pheta1, Clic5, Map3k5, Carhsp1, Fbxw5, Rtn4,
Arid5a, Mrm3, Map4k3, Vps26b, Mettl18, Comp, Sec11c, Entpd5, Trpc7, Atp6v0a1, Sri, Gm15446, Cep170, Sucnr1, Nphp4, Serpinb6b, Pcgf2, Atp7a, Atp1b2, Lrrc56, Nrxn2, Rgs16, Anp32a, Clptm1l, Polr1g,
Wdr7, Irak1, Gm11042, Ankrd34a, Hnrnpa3, 2310033P09Rik, Capza1, H2aj, Cimap1d, Cep135, Fap, Thnsl1, Id3, Zfp971, Racgap1, Brf2, Slc36a4, Plagl1, Dsc2, Patl2, Cdh26, Ldb3, Fam229b, Ints8, Col15a1,
Kash5, Taf1a, Rps17, Sgms2, Calhm5, Steap1, Nudt15, Gm17472, Kcnj3, Atp5mc1, Far1, Drap1, Sik1, Lpin2, Slc26a3, Plekha1, Ephb4, Vwa1, Zfp597, Tnrc6b, Fbxo43, Or4f53, Zfp423, Abcc3, Leo1,
Nelfcd, Hivep1, Atp9a, Cygb, Trim44, Exosc10, Cpeb3, Katnal1, Ptgs2, Poc1b, B3galt5, Zfand2a, Pde8b, Pitpna, Tpra1, Kiss1r, Pebp1, E4f1, Tmem200a, Sgsh, Dnase2b, Fam184a, Lrrc26, Glb1, Als2cl,
Cept1, Itgb5, Ldlr, Sf3a3, Efs, Mrps11, Vwa5a, Prim1, Rbm26, Gata2, Armc9, Dot1l, Upf1, Rassf1, Krtap10-27, Trim45, Pstpip2, Acot9, Myrf, Ptprk, Tmpo, Tm9sf3, Fkbp11, Apoa1, Hcfc2,
Or10ac1, Lrrtm4, Psma1, Myl3, Yrdc, Hycc1, Efhd2, Trim69, Tppp3, Serpinf1, Mkx, Slc4a8, Tgfb1i1, Kcnab2, Sumo1, Bcl2, Dhx36, Ass1, Zfp850, Zbtb46, Ctbp2, Irf1, Adcy8, Xpc, Zfp846,
Ska1, Ptn, Dpy19l1, Sh2d6, Ikbip, Swsap1, Hook2, Mterf2, Tspan31, Pcyox1l, Asgr1, Xntrpc, Strbp, Mfsd8, Cisd3, Mylpf, A230072I06Rik, Eif5, Hmgcs1, Sfi1, Cyp51, Bud23, Xpnpep2, Gpr15lg, Pclaf,
Smtnl2, Icmt, Ap4s1, Cdh23, Cd164, Stat3, Lrrc74b, Zfp397, Tlk2, Susd1, Mmadhc, Prag1, Ino80c, Bloc1s2, Sulf2, Dlg5, Nedd9, Nono, Gdpgp1, Rab22a, Drc1, Copg1, Grpel1, Cerkl, Kat14,
Ifih1, Lpar2, Klk1, Pgd, Kcne4, Gm5111, Commd1, Zfand4, Panx1, Mtco2, Trim62, Dpp9, Atp8b1, Snx32, Pank1, Wfdc10, Pdzd11, Casq1, Cln3, Snapc5, Lrrc47, Nobox, Eif3e, Mtarc2, Gm10941,
Aldh7a1, Atp6v1f, Rab27a, Dcaf8, Jph4, Map3k14, Acbd5, Sash1, Or6c215, Tmem132e, Rnf146, Chmp3, C1qbp, Tagln3, Galm, Slc16a5, Aldh1l1, Krtap28-13, Sf3b2, Bahcc1, Or13c7c, Il17b, Zfp407, Tmem223, Mid1ip1,
Tyw1, Wdr93, Marveld3, Impa1, Gcc2, Slc60a1, Slc1a3, Sem1, Rpsa, Kmt2b, Arvcf, Zfp418, Mrps18a, Zfpl1, Ube2j1, Rab19, Creb3, Slc2a10, Coro1b, Dnal1, Uqcc6, Setd1a, Oard1, Il1r2, Ppig,
Drd1, Pemt, Tmtc2, Krtap1-4, Nfs1, Zfr2, Nfyc, Zfp354c, Rpl5, Adamts4, Tsc2, Dpp3, Ap2b1, Mrpl57, Ubr7, Zbtb39, Tpsab1, H2ac18, Aifm2, Nudt9, Fancf, Slc6a8, Kri1, Zfp438, Sec23a,
Arhgap39, Ppif, Aldh3a1, Ccdc86, Mdga2, Cacul1, Ago3, Fmnl3, Sclt1, Bbx, Acot7, Zfp82, Fam216a, Coq8b, Shank1, Alad, Pou5f1, Col4a2, Ncam1, Rtn2, Mettl26, Ssr4, Gng5, Spock3, Rhebl1,
Pom121l2, Or8d23, Tafa4, Zfp263, Cr1l, Mfap3, Zfp574, Ube2c, Klf10, Nudt2, Htr1a, Hook1, Bspry, Trbv5, Tef, Rangap1, Slco5a1, Rnase2a, Ccdc181, Plxna2, Psmc2, Rpain, Odad3, Asph, Lrba,
Cdadc1, Mipep, Ubr2, B4galt1, Rnase6, Cwf19l2, Gdf9, Gfpt2, Abca7, Nob1, Cacna1a, S100a3, Uhrf2, Txnl1, Ccnt2, Mgme1, Cbln1, Trim24, Adsl, Tusc3, P2rx2, Rabgap1, Adamts8, Cxxc5, Pcdh1,
Cdk20, Rasa1, D630045J12Rik, Gm527, Ap5s1, Znrf3, Tnip2, Ruvbl1, Mettl17, Pdgfc, Cttnbp2, Sap30l, Cpne9, Cbfa2t2, Gm10295, Pramel12, Adora2a, Zfp410, Tmem135, Kdsr, Calcrl, Rps2, Ereg, Rab6a, Phkg2,
Edem2, Klhl36, Cox8b, Polr1has, Rabl2, Zfp961, Ints6l, Irf6, Arl4c, Kansl2, Frat1, Mlst8, Tepsin, Wsb1, Ints10, Arhgef12, Hcrtr1, Klk4, Ubb, Rubcn, Fhod1, Srl, Tmem160, Ppp1r12a, Cep128,
Armcx4, Hmgb3, Mapk8ip2, Mcidas, Zfp879, Lig3, Apobec2, Tut1, 2610008E11Rik, Traj18, Hip1, Mef2c, Rora, Xpnpep1, Sema6c, Cnbd2, Gm9955, Pdlim7, Zdhhc9, Ankrd46, Itch, Anxa2, Sfxn1, Mnt, Rfesd,
Slc25a26, Pimreg, Il33, Pcyt1a, Gpr20, Fst, Gm7276, Dhx33, Pdp1, Plpbp, Prr3, Igfbp2, Poldip2, Mrps15, Map3k15, Folr1, Polr2m, Ccdc73, Recql4, Fitm2, Armc2, Dus1l, Lrrc61, Magoh, Klhl11,
Chd1, Wsb2, Vamp4, Sppl2c, 4930555F03Rik, Plekhj1, Fpgt, Tomm7, Lsm1, Cyc1, Rce1, Gzf1, Mterf1a, Enpp5, Nmd3, Zbtb32, 4833439L19Rik, Syt10, Trp53rka, Gosr2, Tlx2, Tars2, Obsl1, Gm10720, Slc29a3,
Teddm2, Tti2, Lipg, Jrk, Pnck, Fzd3, Fkbp5, Mtnr1a, Ifngr1, Irak4, Cd24a, Ppp3ca, Arhgap10, Ubr5, Tcof1, Yipf2, Wdr59, Col5a3, Septin12, Fignl1, Urgcp, Faf1, Arhgdia, Rslcan18, Manea,
Pate2, Ezh2, Slc39a3, Sugp1, Ggnbp1, Snrnp35, Tro, Tspan1, Gstz1, Antxr1, Ints11, Adpgk, Slc25a35, Mcam, Paqr5, Prcp, Nfkbil1, Tmem98, Lrrtm2, Clptm1, Cst3, Tsfm, Slc46a1, S100a6, Dpysl2,
Eps8, Cop1, Kcnj6, Gulp1, Pdcd7, Wnk4, Ccdc187, Man1a, Atf2, Vegfc, Hmx1, Gpr18, Thumpd1, Slc14a1, Btg3, Tcea1, Letmd1, Rragc, Fermt2, Rbm48, Haus4, Ppp3cb, Rbfox2, Msh4, Slc7a7,
Jazf1, Trim47, Snhg16, Rc3h2, Pidd1, Zfp936, Camkmt, Podxl, Pax6, Slc8b1, Sp100, F3, Atp7b, Ppdpf, Copg2, Hook3, Rnaseh1, Eaf2, Sox4, Ebf3, Mtmr9, Hsdl1, Haus6, Asphd1, Zfp493,
Smarcd3, Ptpn5, Cenpn, Tigd3, Tmco5b, Chka, Kremen2, Pdrg1, Sptbn4, Prkcz, Prkar1b, Zfp800, Tab3, Myoz3, Slc39a6, Kdm4c, Nme6, Nkiras2, Phf8, Pbx1, Kcnmb1, Bcl2l2, Ap3m1, Ube2i, Zfp13,
Tmem8b, B4galt2, Lrrc36, Slc35e4, Ugt1a1, Ppp1r15a, Chrac1, Rimklb, Cfap97, Spo11, Met, Ccdc92, Mrpl44, Tmed1, Dennd10, Frmpd3, Hivep2, Ahcyl2, Lix1l, Umad1, Zfp90, Tstd2, Katnip, Spon2, Mob4,
Tubb2a, Slc25a39, Syt17, Arhgap17, Apbb1, Amotl1, Map1a, Pde12, Spdye4b, Mtx3, Kmt5c, Tmem237, Acp1, Prss33, Csf1r, Ctnnbip1, Phb1, Plekhf1, Cfap65, Igf1r, Dcx, Uqcc5, Ccnd2, Uqcc2, Ogfod1,
Rybp, Yars2, Nr4a3, Cdiptos, Arfgef2, Capn10, Acsm3, Sympk, Kxd1, Macf1, Tnnc1, Metrnl, Isy1, Dnajb12, Msh5, Epha3, Timm50, Prkch, Heph, Ppm1a, Qpctl, Vps28, Parp9, Grik2, Gmpr2,
Rbbp9, Parp4, Myo5b, Rad51ap1, Hnrnpa0, Tex10, Kcna7, Ckmt1, Matn4, Gpx7, Rufy4, Ticrr, Heyl, Caskin2, Cldn19, Tmem219, Nucleolin, Bag5, St7l, Syn2, Zfp60, Dbi, Ccp110, Carinh, Zfp746,
Fam174a, Tpt1, Mei4, Spink13, D130043K22Rik, Eml6, Ifnar2, Sdc1, Slc39a9, Lekr1, Zbtb8os, Itga2b, Klc4, Eif2b5, Kcnq1, Epc1, Uba3, Gm28047, Kl, Elovl5, Tuba1c, Ccnt1, Lamp1, Dcakd, Capstert,
Cfap157, Rin3, Fam20b, Wdr5b, Tead2, Zkscan5, Ccdc87, Msmb, Bag1, Adnp, Wac, Junb, Med24, Nfkbia, Srd5a3, Fgf7, Ccdc14, Zfp143, Pon3, Ppme1, Or5d46, Ccdc120, Znhit3, Npm1, Herc3,
Ppp1r8, Neu2, Zfp455, Lonp2, Hsbp1, 4930535I16Rik, Sars2, Tmem9b, Exosc2, Pou3f1, Anxa4, Tfr2, Sgpl1, Arhgap29, Toporsl, Foxm1, Slc43a1, Psmd8, Nos1, Tmem128, Tnni1, Zfp454, Zfpm1, Zfp300, Fer1l6,
Ctla2b, Nfkb2, Nek2, Bckdhb, Ttc14, Fam170b, Smarcad1, Gbf1, Apex1, Rxra, Ccno, Pdss1, Abcg4, Pja2, Tm4sf1, Gorasp1, Ncdn, Hars1, Neurod4, Krt17, Irak2, Tmtc3, Ap1b1, Itgav, Washc5,
Pik3ap1, Trmt6, Zfp40, Mpv17l2, Basp1, Apex2, Cc2d2a, Ilrun, Mapk1, Pip4k2b, Gm3086, Rnf215, Lyrm9, Ap3b1, Exosc5, Fryl, Runx2, Npepps, Ttc28, Smap2, Wdr13, Slc52a3, Vsig4, Dynlt2b, Elk1,
Plpp7, Dnttip1, Arcn1, Gtf2h2, Palb2, Rsph1, Ccnb2, Abca1, Dars2, Zfp87, Cdkn1c, Tenm4, Vps8, Asb7, Tmem62, Chrna9, Oca2, Rngtt, Cfap20, Txlnb, Mlh1, Wls, Cdk17, Atp2a3, Lrrc8d,
Cplane2, Amdhd2, Foxn1, Prss44, Mc4r, Mga, Gpat3, Plscr1l1, Ints6, Ppp1r7, Slc16a6, Tmeff1, Zbtb34, Rbm43, Apof, Rps20, Eps8l1, Renbp, Egln1, Hbs1l, Pxdc1, Lurap1l, Tnik, Ptpn14, Mrpl21,
Brap, Eif3h, Aldh3b1, Mllt6, Vps4b, Thra, Abl1, Trmt2a, Usp20, Crim1, Chd9, Polr3g, Mlph, Pdhx, Scart2, Tph2, Arhgap27, Ago2, Kctd17, Clu, Utp20, F8, Myh10, Slc12a8, Osbpl10,
Fbxo28, Uckl1, Pdgfa, Acsl5, Ppp1r12b, Trip11, Csde1, Sec31b, Tecpr2, Baiap3, Maip1, Shroom2, Stoml2, Gpatch3, Clcnkb, Clp1, Eaf1, Qki, Abhd2, Rhot1, C2cd2l, Tsg101, Fbxl8, Lingo1, Elmod2,
Akap9, Prdx6, Cope, Atp2c1, Krtap3-2, Nos1ap, Zmym3, Med11, Ylpm1, Itpripl1, Apip, Pecam1, Ptprd, Kat5, Ccdc88b, Rxfp2, Npy2r, Hnrnpr, Vil1, Tigar, Ppat, Gtf3c4, Pnma1, Nkx2-1, Rft1,
Zfp322a, Ndufs5, Pcbd2, Krt33b, Cd274, 2410002F23Rik, Spryd4, Nme3, Ccer2, Cct2, Vps18, Stox1, Pabpc1, Fads1, Scrn3, Shroom1, Sec61a2, Klrg2, Ercc2, Grin1, C1ql4, Spink4, Ankrd53, Hoxd4, Gtf2i,
Cbr1, Ppp1r26, Epb41l1, Ube3a, Nectin3, Tspan15, Mrs2, Wdr6, Leng8, Fhip2a, Grtp1, Atp1a1, Bcas1, Abcc1, Srsf7, Wdr75, Poli, Luc7l2, Maoa, A930003A15Rik, Resp18, Ehbp1l1, Or4d5, Anxa3, Creb3l1,
Cp, Osbpl9, Aspscr1, Pik3cd, Gramd1b, Vldlr, Matr3, Adipor1, H2-K1, Cyrib, Ggact, Ccdc138, Faxdc2, Plec, Nr2c2ap, Egf, Pdzph1, Twnk, Camk2n1, Pkdcc, Slc18a3, Aff4, N4bp1, Mmp11, Hnrnpk,
Cd59a, Kif24, Cnot10, Decr1, Cd9, Bok, Ap4m1, Gm28042, Fez2, Rexo4, Zfp771, Twf1, Amn, Cmtr2, Irgm1, Fam76b, Gpr155, Zfp11, Pip4p1, Zbtb2, Tent5a, Dusp26, Pabpc4, Tmem126a, Cpsf1,
E2f2, Eeig1, Bag6, Kif26a, Asb6, Lrrc4c, Gm20696, Ghrl, Cox18, Lrig2, Myo1c, Thoc7, Gbp11, Mybphl, Zfp617, Acox2, Serf1, Arf2, Styxl2, Hdac5, Ulbp3, Nipal1, Slc45a3, Tpbg, Scg5,
Tnfaip2, Rps28, Ttll12, Ddx41, Dnajc11, Nemf, Cox10, Exosc1, St8sia5, Kantr, Odf2, Rnf113a1, Gfus, Sltm, Pum1, Bfsp2, Zfp683, Pnpla8, Anxa5, Eif4a1, Tspan14, Trmt10a, Snx22, Hlf, Gnpat,
Uqcc3, Abhd17c, Rnf170, Gab1, Plekhg3, Atosa, Trpm1, Med26, Ubald1, Gltp, Ssr2, Dnttip2, Pbdc1, Sfxn2, Edn3, Lmo2, Ndufa12, Tas1r1, Pde10a, Cpne4, Kbtbd2, Cdca7l, Gm20431, Acot13, Pds5b,
Foxn4, Ppil3, Bnc2, Zfp513, Pcnx4, Sh3pxd2a, Ipo7, Tmem43, Dcaf5, Romo1, Adck2, Sgk1, Mertk, Cdc45, Tcea2, 4930503L19Rik, Olfm3, Slc30a5, Dgat2, Gm9961, St6gal1, Srp68, Pak3, Serpinb7, Ptprj,
Prpf38b, Lmntd1, Otud5, Sgcd, Arhgef16, Nmt1, Thrb, Mrc2, Cipc, Insig1, Cenpq, Tnfsf12, Vgf, Nppb, Bcap29, Atp8b2, Ptgds, Slc4a4, Mrpl43, Asah1, Chsy1, Smim11, Itga3, Fgd5, Lrrc4,
Fgfrl1, Zfp787, Fchsd1, Clint1, Tax1bp1, Wdhd1, Cramp1, Ube2r2, Muc3a, Lcmt2, Vdac1, Kcnk13, Duoxa1, Hes6, Ust, Haghl, Kras, D8Ertd738e, Rab6b, Foxo1, Or4n4, Dpp4, Ttc5, 9530068E07Rik, Kif13a,
Tec, Wnt3, Akirin1, Lifr, Slc4a1, Tmem267, Mta3, Cflar, Rrp1b, Muc15, Pkhd1l1, Ythdc1, Fance, Psmf1, Mtm1, Necap1, Rpl10, Mcrs1, Cplane1, Bbs12, Ifi35, Acadl, Pigf, Ftcd, Adrb2,
Pfkm, Id1, Zbtb49, Blvrb, Lias, Ephx1, Pla2g4f, Tmem87a, Ogfrl1, Pex11a, Rmi2, Gpatch8, Mbd4, Prss57, Fam43a, Laptm4a, Phactr1, Myf6, Dhrs13, Serpinb9, Ncbp2as2, Poglut2, Fancg, Gemin2, Ctnnd1,
Gmps, Ostc, Arl8a, Deptor, Bud13, Gabrb3, Meis3, Tprg1l, Nkx6-3, Phlda3, Tbck, Apaf1, Snapc2, Ppp4r1, Gnai3, Zbtb41, Cpsf4, Blmh, Mef2a, Slc4a7, Zbtb26, Gm21915, Lrrn3, Kcnq2, Psap,
Ndufaf6, Cyb561d2, Slc47a1, Gm20503, Birc3, Fbxo16, Mrgpre, Ywhae, Phyh, Fdx1, Arfgap2, Mfsd6l, Cxcr2, Tcf24, Dnajc5b, Slc5a5, Rab5a, Uvrag, Ptpn9, Litafd, Ruvbl2, Arhgap44, Tmem42, Leng9, Rimbp3,
Smarce1, Tjap1, Krt15, Oat, Tjp2, Trappc14, Eif2s1, Fxn, Brpf1, Ms4a6b, Mcl1, Mtrf1l, Serpina3j, Elf4, Ufsp1, Agpat4, Wscd1, Prmt6, Cgrrf1, Frmd8, Nab1, Sec14l3, Acsl6, Zfp457, Tpgs1,
Trp53i13, Rogdi, Amz1, Pnrc2, Cd28, Arhgef9, Osbp2, Mylk3, Pdxk, Krtap9-21, Usp25, Or10j5, Phox2a, Lhx9, Ubac2, Tln1, Rab4b, Cpa5, Scamp3, Fgf22, Izumo1r, Sh3yl1, Amd1, Frs2, Pibf1,
Baiap2l1, Kiz, Ints3, Bicdl2, Srpra, Ptafr, Zfp692, Ddit3, Dda1, Axin2, Immt, Gsta4, Polr1e, Rnf138, Osbpl1a, Son, Tyro3, Syna, Col8a1, Src, Dpagt1, Rai1, Carnmt1, Ulbp1, Ube2d2a,
Asic2, Lcorl, Cdh8, Omg, Hnrnpm, Lactbl1, Vps41, H2bc3, Vps35l, Hacd2, Ttn, F12, Lyz3, C8g, Fuz, Ufd1, Ngdn, Ptgdr2, Ppp1r1b, Pigp, Phka1, Smdt1, Calm2, Fam98b, Rhod,
Slc2a8, Ift70b, Gars1, Tent5b, Dtwd2, Ifi27l2a, Abca9, Saal1, Nkapl, Ppp4r4, Dnajc12, Or9s15, Ext2, Srek1ip1, Zfp1008, Frmpd1, Zc4h2, Poc1a, Ccdc85b, Selenos, Myc, Slc10a3, Traip, Fsd1l, Intu,
Acy3, Il12rb1, Pttg1ip2, Dtx4, Lrrc25, Cib1, Megf8, Commd5, Bpifa1, Itga10, Scrn2, Nub1, Slc18a1, Tcf19, Qrfp, Lrrc24, Tnni2, 2310009B15Rik, Ankrd52, Mnmip1, Grpel2, Armc1, Stim2, Smap1, Nfrkb,
Pcsk2, Zswim2, Anxa2r2, Psip1, Dnaaf2, Zdhhc20, Aph1a, Ly6g6c, Pkig, Gm29394, Rabggta, Anapc16, Dnajb14, Pop5, Lrrc52, Brcc3, Brd1, Arid3b, Utp3, Rhoc, Strap, Ogt, Psd3, Strip1, Abce1,
Neurl1a, Noc4l, Ppp2r2b, Fam78b, Actr1b, Tmem253, Ccne1, Tnfsf13, Agpat3, Dcst1, Gpatch4, Naa16, Mfsd11, Rab32, Eif4ebp3, Nfx1, Stk17b, Tfdp2, Kpna6, Clca4b, Arl2bp, Timm8b, Musk, Ank2, Zfp217,
Asb8, Zfp866, Pask, Arhgap28, Chd7, Polr1h, Sephs1, Coro6, Ms4a10, Vps9d1, Eno4, Xrn1, Kctd6, Slc38a1, Fundc2, Tgfbr2, Tsen2, Clasrp, B230104I21Rik, Pla2g4a, Dnaaf5, Serpinh1, Eif1, Dydc1, Cul7,
Smpd1, Kcnmb2, Gorasp2, Pih1d1, Fam220a, Gnl1, Cfap69, Cdyl, Tom1, Cmpk2, Il17a, Med27, Ctxnd1, Plekhd1, Cep57, Ubap2l, Smpd3, Efcab9, Atoh8, Auh, Mbtd1, Zfp276, Ctnna1, Cdc42bpg, Bcar1,
Garin3, Hlx, Fech, Sike1, Ccdc50, Edf1, Psme1, Nit1, Tbca, Ugt1a10, Slc29a1, Zcchc8, Oas2, Abhd6, Ptpn3, Phf3, Nhlrc3, Sdhc, Nfia, Myh15, F11r, Prpf4b, Garem1, Minar2, Hnrnph1,
Nsf, Plk2, Vcan, Eya1, Nhej1, Rnf216, Crp, Ushbp1, Ciao2b, Or2m13, Slc16a1, Dnaaf1, Pip5k1a, Myod1, Prkar2a, Dad1, Unc119, Ado, Zfp30, Bmpr1a, Rnf141, 9330159F19Rik, Coa7, Proser3, Vmn2r86,
Poc5, B4galt5, Ing3, Tmem151a, Usp21, Spata32, Vdr, Col19a1, Uvssa, Txlna, 1810065E05Rik, Eef2k, Il1b, Dnaaf19, Ambra1, Zfp319, Rrad, Mtmr1, Gm10135, Kdm3b, Klf9, Stbd1, Dimt1, Bdkrb1, B430305J03Rik,
Selenov, Med13l, Kif11, Tpgs2, Metap1d, Creld2, Mmab, Arv1, Pfdn4, Bcl2l11, Acp6, Mier1, Eif4e2, Hmgb1, Ift81, Rad23b, Pias4, Rgl2, Vps11, Wdr95, Ccl9, Coasy, Onecut2, Or13j1, Nelfa,
Hdac9, Chrdl2, Tmem106a, Slc49a4, Otub1, Tbc1d9b, Xpo7, Cnih1, Slx4, Msi2, Acaca, Rspo2, Csrnp2, Manbal, Rapgef1, A130057D12Rik, Srpk2, C1ql3, Abhd16a, Axin1, Gpsm1, Dennd2d, Casp2, Cnot7, Timm17a,
Inka2, Lsm10, Eprs1, Vps33a, Lurap1, Btbd8, Stau1, Nelfe, Ints7, Ppp1r35, Tmem176a, Srbd1, Caln1, Hlcs, Cacnb2, Gm42878, Tspyl5, Myo1g, Cmc4, Plvap, Khdc4, Atp13a4, Add3, Klhl26, Ipo9,
Ctcf, 4930507D05Rik, Ubap2, Klhdc8a, Rab26, Itsn2, Tmem33, Clns1a, Mixl1, Ddx10, Spats2l, Usb1, Polr2j, Cops7b, Meioc, Slc15a1, Foxj2, Sh3tc2, Chst12, Naxe, Ramp3, Ctso, Ttc9c, Syp, Oip5,
Cacng3, Myh4, Pgam1, Myrip, Med20, S1pr3, Chpt1, Serf2, Ccl7, Dmrt1, Rbm15, Apeh, Stim1, Pcbd1, Kcnh6, Cep44, Hspb3, Pdia6, Macir, Zbtb14, Pjvk, Micall1, Gm21738, Bend7, Bri3bp,
Noc2l, Acaa1a, Hmgcr, Rxrg, Rnf128, Atp2b2, Pfdn5, Tspyl4, Apln, Ccdc88c, Whrn, Trim46, Mei1, Tspo, Xpr1, Cmas, Atat1, Smchd1, Gm17535, Lpcat4, H2bc9, Cd2bp2, B3gnt8, Zfp512b, Calcb,
Prr23a2, Haus1, Gss, Ehf, Fdps, Slc38a9, Hal, Pax1, Enc1, Dnm1l, Smg6, Asb14, Zfyve19, Spata2l, Psenen, Cntrl, Tesmin, Hectd3, Adamts12, Dynlrb2, Rps9, Slc66a1, Cdo1, Ciart, Dcaf11,
Senp8, Mrpl11, Dctn5, Tesk1, Snx4, Exoc7, Adh5, Dusp14, Cirsr, Fn1, Katnal2, Efcab11, Tbc1d8, Chtf18, Ryr3, Eif2s3y, Tmem80, Lyplal1, Tmem138, Pccb, Pold2, Ddost, Golph3l, Hspa12a, Ccdc33,
Ppm1h, Rgs6, Zfp1003, Kansl3, Ice1, Cacng6, Gtf2b, Prrg2, C1ql1, Cdk10, Rcc2, Noxa1, Arhgef25, Npc2, Man2b1, Plcd1, Psma4, Arhgap6, Mef2b, Mpdu1, Ambp, Bbs10, Baz2b, Hmgb2, Nol11,
Vdac3, Slc5a10, Ptms, 1700109H08Rik, Gjb4, Tcf7, Def8, Ranbp6, Btbd7, Tspan17, Itgb3, Sprr1a, Shox2, Fam161b, Iars2, Hmgn5, Ddx3x, Igsf5, Pcdh10, Snrpa, Tmed9, Dapk1, Mtco1, Cops9, Rbmxl1,
Phf21a, Hspbp1, Agrn, Lemd1, Pms1, Rai2, Abt1, Acot1, Rufy1, Tmem14a, Myom3, Lyn, Trappc12, Tk1, Chrna7, Slc35b3, Foxk1, Dusp7, Nacc1, Eif3i, Scamp2, Mybpc2, Mtnd2, Cdk5rap1, Svil,
Csf1, Arl5b, Zfp444, Sypl2, Gcfc2, Sos2, Piezo1, Fbxl20, Btbd3, Mtbp, Pnmt, Atp2b4, Elovl4, Plekhh1, Prxl2c, Ints12, Ovol1, Oxa1l, Amer1, P4ha1, Cfl2, Lrig3, Gjb3, Phactr2, Agpat5,
Pold4, Bglap2, Hells, Map1lc3b, Hspa9, Xrra1, Lyrm2, Calca, Vars2, Cd36, Ap1m1, H3c1, Ndufa6, Foxd2, Elmod3, Pagr1a, St8sia6, C1qtnf1, Sp7, Dcun1d5, Gtf2h3, Auts2, Cdc40, Tspan33, Rab27b,
Amhr2, Gm5444, C1d, Sec22a, Bmp6, Pygl, Erln, Zbed4, Zfp142, Gpr68, Sars1, Ehd4, Cetn3, Irf2bpl, Dnajc19, Timm13, Ica1, Kdm1a, Morc3, Med12, Stx3, Lmcd1, Gh, Sfxn5, C1rl,
Ubap1, Pkp3, Rbbp8nl, Myl12a, Vps52, Casp3, Cenpk, Fggy, Zswim8, Llph, Mbd3, Slc22a21, Bccip, Peds1, Nrxn1, Ccdc146, Nt5dc1, Sgsm1, Exoc8, Oas1e, Dpt, U2af1, Psme3ip1, Aup1, Ndufb6,
Ccdc22, Cox16, Myf5, Zc3h4, Wdfy2, Rbm15b, Pik3c2b, Elmo2, Itga5, Aopep, Zp2, Ppp2r3d, Prdx2, Pkd2l1, Atp5mc3, Rexo5, Ptma, 1700013G24Rik, Gtf2f2, Pdpr, Rgp1, Zfr, Rab15, Scrib, Uhrf1,
Hmcn1, Scyl2, Atp2a1, Gm10645, Sntb1, 9130213A22Rik, Dzip1l, Dpy19l4, Palm3, Ppp1r9b, Pgap2, Mc1r, Dcaf12, Slco3a1, Slc38a4, Sh3gl2, Bet1, Drc8, Arap2, Ppp1r11, Yy2, Rps6, Fosl2, Mims1, Ubqln2,
Agap1, Dync1h1, Boc, Manf, Ptpn4, Nol10, Wbp2nl, Zfyve26, Arfgap3, Ncbp2, Or12j3, Cox11, Dnajb2, Pycard, Brip1, Stc1, Mgat4a, Vwc2, Zfp747, Hnrnpdl, Fam227b, Adat1, Zic3, Bcl7c, Zfp518a,
Dvl2, Strn, Ska3, Gak, Mad2l2, Gemin5, Alyref2, Msx3, Tmem192, Abcc9, S100a1, Adck5, Bri3, Afap1l1, Adgrg2, Cd34, Eif2ak1, Erlin2, Rcan1, Sema3a, Rph3a, Sdccag8, Cdca2, Cpne7, Ly75,
Dennd1a, Kifbp, Stx4a, Camk2d, Tex2, Mansc1, Wdfy1, Eif2s3x, Qser1, Pcdhgc3, Nop56, Mansc4, Rsbn1, Cul9, Afap1l2, Rpl37a, Erfe, Msl1, Dnajb13, Cebpb, Slc5a1, Ankrd39, Cnot12, Itpr1, Dym,
Btg1, Gtpbp10, Nars1, Sbp, Gin1, Mtmr4, Hspa4l, Gprc5c, Zfp101, Actr3b, Zfp715, Nat8f4, Kctd19, Prss23, Prlhr, H6pd, Ap5z1, Ank1, Hsph1, Chmp6, Grk6, Ppp1r16b, Tmem79, Trap1, Bdkrb2,
Rpl8, Misp3, Slc4a5, Prxl2b, Ppl, Myl1, Sctr, Tubg1, Supt6, Fam131b, Slc25a15, Commd2, Coro1c, Or13a21, Srp72, Plod3, Chmp5, Glrb, Timcc, Hdlbp, Sertad4, Fkbp7, Brox, Clasp1, Abca3,
Ankrd13c, Tifa, Dhcr24, Ccdc68, Zbtb38, Emc2, Zfp629, Tsen15, Fgfr1op2, Rasl10b, Gpr137b, Ms4a6c, Cbx1, Setd2, Rbks, Slc6a13, Usp4, Fancb, Epn1, Pdk1, Terf2, Etfrf1, Eif4b, Pop1, Trav12-2,
Tmc5, Tdp2, Haspin, Srgap2, Erc1, Pxmp2, Stxbp1, Cdkl4, Adi1, Tesk2, Kansl1l, Trim32, Zfp473, Wdr53, Acat2, Large1, Ankrd16, Ifrd2, Nap1l1, Tyms, Zfp365, Parp11, Fam227a, Anxa9, Enpp6,
Aasdhppt, Zranb2, Mturn, Nipa1, Sel1l, Unc5cl, Eps15, Kdm1b, Klc1, Tmem69, Lix1, Arhgap1, Tmem198, Ulk2, Tbc1d10a, Vinac1, Lyzl6, Erich4, Gm10392, Wif1, Dhx29, Slc17a9, Ralgapa1, Phax, Psmc5,
Jcad, Trip13, Bhlhb9, Slc52a2, Hsd17b8, Ppp1r3c, Acbd6, Zfp865, Smtn, Srsf5, Snx10, Dennd2c, Prpf40a, Uqcrq, Zfp212, Jmjd4, Ifitm1, Rhbdd3, Drc3, Pan3, 3300002I08Rik, Maf, Arl10, Hsd17b11, Sema3g,
Alpi, Preb, Zfp213, Poln, Dcaf10, Pigq, Numb, Tnnt1, Dynll1, Sdhaf4, Tmem161b, Tmem255b, Fam120a, Olr1, Pigh, Haus2, Wdr4, Dnaja4, Pkd1l3, Zwilch, Ptrh1, Rtl5, Trpm8, Phpt1, Clec4g,
Fzd9, Tgfb2, Gtf2h5, Smc3, Sirt2, Chn1, Cbr4, Prune1, Ccnl2, Zfc3h1, Gadd45b, Abhd16b, Nkain3, Zkscan4, Srsf6, Plrg1, Clybl, Cyhr1, Cog5, Uap1l1, Cdk19, Tle4, Acsbg2, Ptov1, Znfx1,
Alas1, Rps27, Pigo, Nxnl2, Nkain2, Csrnp1, Pgbd5, Rars1, Xab2, Rab2b, Atp11a, Rpl30, Atp6v1c2, Hmbox1, Zfp809, Mrpl54, Mettl13, E2f7, Ubac1, Erich6, Yme1l1, Abhd15, Creg1, Ly6m, Kctd8,
Klk11, Pde8a, Dennd4a, Acaa2, Pafah2, Galnt3, Wdr19, Ptges2, Spc25, Maneal, Tob2, Slc7a2, Pkp4, Nr6a1, Cpne3, Ttll4, Agps, Zyx, Map2k2, Trdj1, Pusl1, Hus1, Morc4, Bmp7, Gpank1,
Alg13, Ube3c, Vma12, Tgm1, Kpna7, Mgat2, Dennd1b, Fam53b, Wdr62, Peg10, Kdm5c, Spata20, Rbm10, Atg12, Nmrk1, Abca2, Dcun1d2, Ddx20, Tmem140, Smad5, Slc20a1, Tmod3, Slc6a21, Speer4c2, Pcdhga1,
Cavin2, Slco1a7, Ext1, Atp6ap1, Gna12, Trak1, Lxn, Esd, Abhd8, Jak2, Lrrc7, Rint1, Or14j9, Vps13c, Ins2, Ankrd17, Nr1h3, Dok6, Gpkow, Tnk2, Wrap73, Ptcd1, Ccdc90b, Dag1, Stx16,
Asb13, Creb5, Celf2, Lrp12, Evi5l, Vgll4, Gm5464, Dio1, Echdc1, Aff1, Ihh, Slx9, Lpar6, Etaa1, Rtf1, Ube2e1, Cpne5, Nipsnap3a, 2310022A10Rik, Plcl2, Il4ra, Rrs1, Fbxo40, Thap7, Npepl1,
Slc2a7, Traf7, Hjurp, Snx27, Ldc1, Dbp, Dock10, Trim11, Cers5, N4bp3, Atp8a1, Rnf11, Fn3krp, Mns1, Klkb1, Scmh1, Fosb, Abcc5, Snapin, Hexd, Zfp646, H2-Aa, Syngr4, Gcn1, Kcnj12,
Zfp808, Smndc1, Satb1, Prepl, Glod4, Igh-VJ558, Eif2d, Nxpe3, Trabd, Imp4, Nadk2, Maff, Limk1, Mrpl3, Ifngr2, Sec22c, Laptm4b, Scml4, Phip, Ethe1, 9030612E09Rik, Samd5, Serpinb1b, Ggh, Rxfp1,
Mat2b, Gucy1b2, Abcf3, C1qtnf6, Mesp2, Dmwd, Elfn2, Nfkbie, Gapdhs, Gins4, Foxp2, 4930402K13Rik, Ghitm, Flcn, Nucks1, B3galnt1, Gm17606, Anks1, Sec22b, Sox6, Ccnl1, Slc12a2, Mrpl16, Prkaa1, C2cd4d,
Ppia, Bcl2l1, Mgat4c, Skp1, Ripply1, Hspa14, Mpv17, Atp6v0a4, Mplkipl1, Chrnd, Zswim7, Ppp4r3a, Herc1, Acap1, Fndc3a, Socs4, Actr6, Filip1l, Wdr24, Arhgef39, Klc3, Trex1, Myo3a, Klf5, Tardbp,
Cmtm1, Zfp637, Rhob, Dcbld2, Slc22a23, Ufl1, Plekhg6, Prr16, Cep295, Sdc2, Mysm1, Rbfa, Zfand2b, Rps4x, Usp8, Opa3, Moxd1, Agl, Unc93b1, Prkag1, Rbpms2, Mbd5, Eya2, Capn5, Psg17,
Aox4, Coro2a, Ssbp1, Selenow, Yap1, Uggt2, Ap3s2, Pi4k2a, Trpm2, Hip1r, Ftsj3, Muc13, Trav6-1, Ormdl1, Ccser1, Scpep1, Rad51ap2, Eef1akmt2, Stac3, Rnf32, Pa2g4, Stac, Zfp719, Acot11, Gm21985,
Sirt1, Igf2bp2, Lonrf1, Diras2, Crkl, Ephb6, Stxbp5, Adamts18, Septin1, Wdr48, Atp2c2, Magi2, Kntc1, Cep97, Trps1, Lmbr1l, Ubxn2a, Stpg1, Nop16, Cog7, Stk32c, Akirin2, Tbcc, Sumo2, Slc4a10,
Pdk2, Arhgap21, Pou2f2, Pcnx3, Pmm2, Rps27l, Kcnip3, Card6, Clk1, Cyp2w1, Ndst4, Aamdc, Tmem108, Irf2, Zfp654, Bpifb5, Cmtr1, Prorp, Rhou, Actb, Bcas3, Wdr77, Cldn13, Arhgef19, Abhd17b,
Gbx2, Nrn1, Tatdn3, Raph1, Slc30a4, Mnd1, Gm8206, Nsun2, Kcne2, Esrrb, Tgfa, Primpol, Msln, Spag1, Asic4, Gcnt4, Ctnnbl1, Wbp11, Nsrp1, Eef1a2, Gm28230, Lrrc75b, Asxl2, Drc10, Frs3,
Dap, Mxi1, Rev1, Krt75, Gfap, Ormdl3, Amotl2, Fhl4, Sertad2, Ptprg, Rps23, Zfhx2, Sema7a, Zfp109, Etl4, Samd8, Atg4b, Fam114a1, Slc25a22, Cdc14a, Stk32b, Pdgfrl, Vamp8, Zfp189, Stum,
Synpo, Setx, Prkd3, Idi1, Dnajc7, Sh2d5, Ppil4, Pld1, Dzip3, Shcbp1l, Bltp3a, Pou4f1, Heatr4, Dtx2, Tnfrsf21, Zfp825, Naa38, Vapa, Ccdc85c, Smim18, Tmem151b, Plekhg2, Klhl21, Spry4, Clec2l,
Ube2l6, Lrrn4cl, Cspg5, Zfp768, 1600014C23Rik, Ssmem1, Syt14, Rpl7, Cplx1, Pip5kl1, Cd300lg, Unc13d, Lgmn, Syt13, Phf20, Prkaa2, Naa25, Prrc1, Rnf113a2, Arhgap9, Rnf2, Cd47, Cyp2d40, Mars1, Mgam,
Clcc1, Rbl1, Stk11, Mdfic, Sec23b, Mrps6, Apol11a, Bola1, Slc27a3, Cpt1a, Gng8, Lats2, Rfc1, Diaph1, Cep63, Larp4, Anxa1, Mrpl33, Hspa8, Dcun1d3, Paqr9, Brix1, Fuca1, Ndufa1, Mfn2,
Ppara, 4930408O17Rik, Tnip1, Nt5c3, Tgm5, Gpr151, Kcp, Htr2b, Mylip, Lrrk2, Sumf2, Neurl4, Slc12a6, Heatr5a, Nrbp1, Prpf6, Prcd, Gm9958, Spink10, Mtrnr2l7, Itih3, Tmem165, Glrx3, Ostf1, Serpinb1a,
Ssb, Or10ah1-ps1, Selp, Pitpnm2, Cend1, Sema3b, Ptpru, Togaram1, Chchd7, Tyw2, Lsmem1, Itgb1, Apol9b, Ap1g1, Agap3, Coq8a, Glipr2, Cnnm4, Plekhg5, Uba52, Aatk, Naa20, Lats1, Igkv6-14, Rab3il1,
Zcchc2, Gps2, Anapc2, Prop1, Irx3, Parg, Flot1, Tgs1, Nhsl1, Oas1b, Tert, Exosc9, Engase, Ppp2r2d, Tmem68, Ikbke, Abcd2, Nup35, B930094E09Rik, Bahd1, Atp6v0d2, Ebpl, Commd3, Zfp119a, Tmem109,
Ankfy1, Nme7, Fbxw27, Gins2, Chpf2, Nipbl, Kdm8, Igsf21, Cenpb, Pikfyve, Spata1, Phf7, Rad50, Or51l14, Mien1, Dph1, Hr, Hif1a, Fry, Col12a1, Pias1, Chic2, Neil3, Clta, Zfyve21,
Or2a12, Zfand5, Gnb1, Actn2, Stx12, Hic2, Jmjd1c, Rusf1, Nup205, Sptbn1, Ndufs4, Esf1, Trim54, Ubr1, Mlkl, Rapgef2, Psma5, Larp1b, Lamtor4, Gng4, Dvl1, Slc29a4, Spns3, Nrp2, Riox2,
Naaa, Ttc21b, Cdr2l, Npdc1, Naa60, Itpr3, Pmpcb, Slc30a3, Fmo1, Wdr11, Ntrk3, Itgb1bp2, Rcbtb2, Gypa, Cdipt, Prps1l3, Fbxw17, Rps21, Dusp19, Shld1, Lmo7, Dclk2, Magi1, Ppcs, Smim13,
Rnf121, Dip2b, Ch25h, Ggnbp2, Slc4a2, Arid1b, Bst2, Trib2, Rab11fip3, Gm28778, Tvp23b, Ctdnep1, Fam91a1, Lyrm7, Zfp64, Nfam1, 1700069L16Rik, Fahd2a, Fam184b, Tollip, Gins3, Rmp64, Aga, Mier3, Mkrn1,
Nudt22, C9, Pcgf6, Plagl2, Rasl11a, Septin10, Agrp, Pabpc1l, Slc1a4, Cers2, H1f2, Psmg1, Selenof, Snrpn, Dpy30, Card19, Sec61bl, AI987944, Zfp763, Purb, Reln, Best2, Map2k1, Rab29, Cotl1,
Eif3a, Tmem201, Gm10382, Hs3st2, Soat2, Mettl16, Khnyn, Erlec1, Smarcd2, Rela, Qrich1, Gm14190, Pcnx1, Nme2, Prmt7, Slc25a34, Ppp1r2, Gga2, Pabir2, Adat2, Fam178b, Kcna3, Cyp26a1, Mvb12b, Alox5,
H2bc18, Gabarapl2, Pus10, Phactr4, Plxnb3, Sec24b, Stk4, Copb2, Txlng, Mtpap, Fzd5, Tlk1, Timmdc1, St3gal4, Zfp759, 3110070M22Rik, Slc35a3, Atp5f1d, Trbv29, Xpo6, Abca17, Or2y1f, Abi3, Mtif2, Slc13a2,
Tpm3, Cav2, Gpbp1, Vmp1, Cbx6, Arhgap36, Afg1l, Jmy, Rpl23a, Mettl6, Csn3, Trp53inp1, Amer2, Foxred1, Chpf, Ndufs1, H2ac11, Def6, Gtf2a2, Prokr1, Ubqln1, Edar, Tnfrsf1b, Serinc2, Mrm1,
Sec14l5, Hyal3, Dync2li1, Mllt10, Cyb561, Itpk1, Lsp1, Gstp2, Txn1, Rrp15, Rpl29, Atrn, Dnajc1, Itgam, Stub1, Col6a3, Otulinl, Shtn1, Rab3a, Zfp804b, Capn6, Clock, Prdm11, Plekhh3, Hsdl2,
Ulk4, Nrxn3, Fnip2, Ogg1, Klhdc3, Ptpra, Mboat1, Mul1, Ctdspl, Ror2, Atf5, Atg4a, Ccser2, Hnrnpd, Jmjd7, Mmd, Dlx4, Tdrd7, Thy1, Guf1, Flacc1, Pnkd, Serpinb8, Siah2, Errfi1,
Gga1, Ypel3, Rcan2, Hras, Dnaja1, Hoxc9, Mvd, Habp4, Trib1, Nlrp9b, Krtap10-31, Il2ra, Cfap53, Oasl2, Rabggtb, Layn, Cat, Rbm14, Reps1, Smarca5, Gm14443, Usp19, Xkr7, Arl8b, Klf2,
Chd8, Prkab2, Hccs, Bcr, Lins1, Pex11g, Osr2, Pigv, Wtip, Zfp65, P4hb, Zfp111, Fem1b, Tspan11, Atp1a2, Hoxb5, Opn3, Zscan12, Trim35, Notch4, Mtfr1, Klk8, Zscan25, Mrpl45, Syce1l,
Cirbp, Tinf2, Nmnat2, Taf4, Trappc2b, Mob3b, Kdelr2, Aph1b, Slfn1, Sds, H2ac25, Myo1a, Ccdc159, Grhpr, Manba, Kcnk5, Crot, Frat2, Zfp729a, Cdkn1a, Acox1, Crmp1, Carmil1, Rdh14, Farp1,
Pla2g2a, Camkv, Ece2, Atg2a, Zfyve1, Fam107b, Cdc16, Kctd3, Hspbap1, Gal3st1, Gm5617, Serac1, Dhrs9, Pwwp2a, Nmnat1, Zfp428, Lzts3, Fah, Babam2, Cep78, Snx7, Sfrp4, Cryz, Wipi2, Plekhg4
